Organism: Homo sapiens
Source: Harmonizome
curated annotations of genes with biological processes

regulation of corticotropin-releasing hormone receptor activity: CRHBP
  Any process that modulates the frequency, rate or extent of corticotropin-releasing hormone receptor activity. (Gene Ontology, GO_1900010)
positive regulation of rna export from nucleus: KHDRBS1, NCBP2
  Any process that activates or increases the frequency, rate or extent of directed movement of RNA from the nucleus into the cytoplasm. (Gene Ontology, GO_0046833)
negative regulation of smooth muscle cell chemotaxis: AIF1, SLIT2
  Any process that stops, prevents, or reduces the frequency, rate, or extent of smooth muscle cell chemotaxis. (Gene Ontology, GO_0071672)
regulation of leukocyte tethering or rolling: CCL21, CCL25, CCL28, CXCL12
  Any process that modulates the frequency, rate or extent of leukocyte tethering or rolling. (Gene Ontology, GO_1903236)
positive regulation of endothelial cell chemotaxis by vegf-activated vascular endothelial growth factor receptor signaling pathway: HSPB1, PRKD1, PRKD2, VEGFA
  A series of molecular signals initiated by the binding of a vascular endothelial growth factor (VEGF) to a VEGFR on the surface of a cell, which activates or increases the frequency, rate or extent of endothelial cell chemotaxis. (Gene Ontology, GO_0038033)
tricarboxylic acid transmembrane transport: SLC13A5
  The process in which tricarboxylic acids are transported from one side of a membrane to the other by means of some agent such as a transporter or pore. (Gene Ontology, GO_0035674)
lateral sprouting involved in mammary gland duct morphogenesis: WNT5A
  The process in which a branch forms along the side of a mammary duct. (Gene Ontology, GO_0060599)
positive regulation of telomere maintenance via telomerase: POT1, TNKS, TNKS2
  Any process that activates or increases the frequency, rate or extent of the addition of telomeric repeats by telomerase. (Gene Ontology, GO_0032212)
specification of ureteric bud anterior/posterior symmetry by bmp signaling pathway: BMP4
  A series of molecular signals generated as a consequence of any member of the BMP (bone morphogenetic protein) family binding to a cell surface receptor that results in the establishment of the ureteric bud such that there is a similar arrangement in form and relationship of parts along its anterior/posterior axis. (Gene Ontology, GO_0072101)
iron ion transmembrane transport: SCARA5, SLC11A2, SLC25A37, SLC40A1, TTYH1
  A process in which an iron ion is transported from one side of a membrane to the other by means of some agent such as a transporter or pore. (Gene Ontology, GO_0034755)
peptide antigen assembly with mhc class i protein complex: CALR
  The binding of a peptide to the antigen binding groove of an MHC class I protein complex. Class I here refers to classical class I molecules. (Gene Ontology, GO_0002502)
negative regulation of positive thymic t cell selection: PTPN2
  Any process that stops, prevents or reduces the frequency, rate or extent of positive thymic T cell selection. (Gene Ontology, GO_1902233)
positive regulation of prostaglandin-e synthase activity: NOD2
  Any process that activates or increases the frequency, rate or extent of prostaglandin-E synthase activity. (Gene Ontology, GO_2000363)
adenylate cyclase-activating adrenergic receptor signaling pathway: ADRB1, PDE4D, RAPGEF2
  The series of molecular signals generated as a consequence of an adrenergic receptor binding to its physiological ligand, where the pathway proceeds with activation of adenylyl cyclase and a subsequent increase in the concentration of cyclic AMP (cAMP). (Gene Ontology, GO_0071880)
heterochromatin assembly involved in chromatin silencing: BAZ2A
  Any process that results in the assembly of chromatin into heterochromatin and contributes to chromatin silencing. (Gene Ontology, GO_0070869)
positive regulation of intracellular sterol transport: SCP2
  Any process that activates or increases the frequency, rate or extent of the directed movement of sterols within cells. (Gene Ontology, GO_0032382)
polarity specification of anterior/posterior axis: SHH
  Any process resulting in the establishment of polarity along the anterior/posterior axis. (Gene Ontology, GO_0009949)
positive regulation of collateral sprouting in absence of injury: WNT3, WNT3A
  Any process that activates or increases the frequency, rate or extent of collateral sprouting in the absence of injury. (Gene Ontology, GO_0048697)
specification of anterior mesonephric tubule identity: OSR1
  The process in which the tubules of the anterior mesonephros acquire their identity. (Gene Ontology, GO_0072168)
mrna localization resulting in posttranscriptional regulation of gene expression: MEX3D, ZNF385A
  Any process that modulates the frequency, rate or extent of gene expression after the production of a mRNA transcript by its transport into, or maintainance in, a specific location within the cell. (Gene Ontology, GO_0010609)
late endosome to vacuole transport via multivesicular body sorting pathway: SNF8, VPS25, VPS28
  The directed movement of substances from endosomes to vacuoles by a pathway in which molecules are sorted into multivesicular bodies, which then fuse with the vacuole. (Gene Ontology, GO_0032511)
positive regulation of mesenchymal stem cell differentiation: LTBP3, SOX5, SOX6, SOX9
  Any process that activates or increases the frequency, rate or extent of mesenchymal stem cell differentiation. (Gene Ontology, GO_2000741)
pyrimidine dimer repair by nucleotide-excision repair: ERCC1, HMGN1, SIRT1
  The repair of UV-induced T-T, C-T, and C-C dimers by the recognition and removal of the damaged DNA strand from the DNA helix as an oligonucleotide. The small gap left in the DNA helix is filled in by the sequential action of DNA polymerase and DNA ligase. (Gene Ontology, GO_0000720)
positive regulation of rubidium ion transport: WNK3
  Any process that activates or increases the frequency, rate or extent of rubidium ion transport. (Gene Ontology, GO_2000682)
positive regulation of double-strand break repair via nonhomologous end joining: SETMAR
  Any process that activates or increases the frequency, rate or extent of double-strand break repair via nonhomologous end joining. (Gene Ontology, GO_2001034)
cellular response to high density lipoprotein particle stimulus: CCL2
  Any process that results in a change in state or activity of a cell (in terms of movement, secretion, enzyme production, gene expression, etc.) as a result of a high density lipoprotein particle stimulus. (Gene Ontology, GO_0071403)
adenylate cyclase-inhibiting adrenergic receptor signaling pathway: ADRA2A
  The series of molecular signals generated as a consequence of an adrenergic receptor binding to its physiological ligand, where the pathway proceeds with inhibition of adenylyl cyclase and a subsequent decrease in the concentration of cyclic AMP (cAMP). (Gene Ontology, GO_0071881)
regulation of zinc ion transmembrane import: SLC30A1
  Any process that modulates the frequency, rate or extent of the directed movement of zinc ions (Zn2+) from one side of a membrane to the other. (Gene Ontology, GO_0071581)
negative regulation of metaphase/anaphase transition of meiotic cell cycle: MOS
  Any process that stops, prevents or reduces the frequency, rate or extent of metaphase/anaphase transition of meiotic cell cycle. (Gene Ontology, GO_1902103)
regulation of metanephric glomerular visceral epithelial cell development: ADIPOQ
  Any process that modulates the frequency, rate or extent of metanephric glomerular visceral epithelial cell development. (Gene Ontology, GO_2000477)

Collection: GO Biological Process Annotations
